FGF16 (Homo sapiens): relations recorded in curated interaction databases

FGF16 interacts with APP (BioGRID) [PMID 21832049]; CLP1 (IntAct/BioGRID) [PMID 32296183]; DVL3 (IntAct/BioGRID) [PMID 32296183]; HOOK2 (IntAct/BioGRID) [PMID 32296183]; INCA1 (IntAct/BioGRID) [PMID 32296183]; KRT31 (IntAct/BioGRID) [PMID 32296183]; MCC (IntAct/BioGRID) [PMID 32296183]; MFHAS1 (IntAct/BioGRID) [PMID 29513927]; PICK1 (IntAct/BioGRID) [PMID 32296183]; PTX3 (BioGRID) [PMID 25912421]; TMED7 (BioGRID) [PMID 33961781].